Relations of Homo sapiens SPZ1 in MSigDB transcription factor motif sets, through Pathway Commons

SPZ1 controls expression of ABHD8; ACVR2A; ADAMTS9; ADAMTSL1; ADNP; ADRB1; AHCYL2; AKT2; AMIGO2; APH1A; ASIC1; ATF3; BAZ2A; BCL11A; BCL7A; BDNF; BLOC1S3; BMAL1; CADM2; CALCOCO1; CALM2; CAMTA2; CASKIN2; CCND2; CDK5R2.
SPZ1 controls expression of CDK6; CGGBP1; CHD4; CLC; CNOT4; CNTFR; CPNE1; CRMP1; CTCF; CUL2; CXXC4; CYLD; CYTH3; DCTN1; DDX17; DEPDC4; DLG2; DLGAP4; DPYSL2; DQX1; DSG4; EBF1; ECEL1; EFEMP2; EIF4E.
SPZ1 controls expression of EIF4G1; EIF4G2; EPHB1; EPN3; EPS15; F13A1; FAM216B; FBRS; FGF13; FGF17; FHL3; FOS; FOXJ2; FOXO4; FST; FXYD4; GATA3; GDF7; GLRA1; GNAI2; GPBP1; GPM6B; GREM1; GRK5; GTF2A1.
SPZ1 controls expression of HAUS3; HDAC8; HEXIM1; HIF3A; HIRA; HIVEP1; HMGA1; HMGN2; HNF1B; HOXA10; HOXA9; HOXB1; HOXB4; HOXB6; HOXB8; HOXB9; HOXC10; HOXD9; HR; HSD3B7; HTN1; HYAL2; IGF2BP1; IGF2BP3; IL17B.
SPZ1 controls expression of ILF3; IRX5; KCNB2; KCNC1; KCNK2; KCNK4; KCNN2; KCNV2; KPNB1; LCOR; LDB1; LMO4; LRRC41; MACO1; MAGED2; MAP1A; MAZ; MBD6; MCUB; MEIS2; MIR17HG; MMP1; MOV10; MRC2; MRPL40.
SPZ1 controls expression of MRPS18B; MYLK; MYO1C; NAB2; NCAPD3; NCDN; NECAB3; NFKB2; NLK; NPPA; NR2F2; NSD3; NTRK3; NYAP1; ORAI1; OSBPL7; PABPC1; PABPC3; PATL1; PAX2; PAX8; PCF11; PCSK2; PGR; PHF12.
SPZ1 controls expression of PICALM; PIK3C2B; PITPNC1; PLEKHG2; POU2F1; POU3F3; PPP1R10; PPP1R1B; PPP2R5C; PRKAG1; PRKCG; PRRX1; PSD; PTCHD1; PTMS; RANBP1; RASGEF1A; RBM12; RBMS3; RIMS1; RLIM; S100A4; SCRT2; SEC24B; SHANK1.
SPZ1 controls expression of SHH; SIGIRR; SIX4; SKIDA1; SLC17A7; SLC25A23; SLC44A4; SLITRK1; SMARCC1; SNRPD1; SOX10; SOX15; SOX3; SP1; SP4; SP7; SPRY4; SRCIN1; SRRM1; SSBP2; STAC2; STAG2; STK35; STK4; SUMO2.
SPZ1 controls expression of SYNCRIP; SZRD1; TBC1D13; TBCC; TIAM1; TMEM126B; TMTC2; TNS2; TOM1L2; TPM3; TPT1; TRAPPC6A; TRMT2A; TSEN54; UBAP1; UBE2B; UQCRH; USPL1; UTP18; VCAM1; VIS1; VPS26B; WDTC1; WNT10A; XPO1.
SPZ1 controls expression of XPO7; YTHDF2; ZBTB3; ZFP91; ZMYM2; ZMYND8; ZNF362; ZNF513; ZRANB1.